Set: NONHOMOLOGOUS END JOINING COMPLEX
Species: Homo sapiens
Database: Enrichr library COMPARTMENTS Curated 2025
Set type: proteins located in a subcellular compartment
Resource: https://compartments.jensenlab.org/Search

Genes (9):
- ATP23 (ATP23 metallopeptidase and ATP synthase assembly factor homolog)
- DCLRE1C (DNA cross-link repair 1C)
- LIG4 (DNA ligase 4)
- NHEJ1 (non-homologous end joining factor 1)
- PAXX (PAXX non-homologous end joining factor)
- PRKDC (protein kinase, DNA-activated, catalytic subunit)
- XRCC4 (X-ray repair cross complementing 4)
- XRCC5 (X-ray repair cross complementing 5)
- XRCC6 (X-ray repair cross complementing 6)
